# RARS

Organism: Homo sapiens
Source: miEAA, NPInter precursor

microRNAs (3):
- hsa-mir-148a
- hsa-mir-148b
- hsa-mir-99a
